Transcription factor: ZFP69B (ZFP69 zinc finger protein B)
Species: Homo sapiens
Database: ChEA3 tissue library, urinary
Content: genes co-expressed with the factor in samples of this tissue

Co-expressed genes (300):
METTL18, ZNF35, GTF2E1, TRMT10A, GORAB, CEBPZ, CWC22, PDCD10, ZBTB49, TMA16, ZNF670, HESX1, TIGD4, TMEM69, METTL5, ANP32E, PHOSPHO2, ZNF501, ZFP69, DUSP12, TTC27, NIF3L1, BBS7, RP4-657E11.10, CNBP,
MTIF2, WDCP, ASTE1, C4orf46, RBM45, TAF13, TSLIG2, TTC32, GLMN, COMMD2, TADA1, RP11-366M4.11, CHAC2, MSL3B, FKBP1B, WDR53, SOHLH2, TSACC, LRRC39, LRRC40, TSEN15, CDK7, OSBPL11, AC021106.1, ETAA1,
C1GALT1C1L, MPHOSPH10, BCAS2, KYAT3, FCF1P2, NOAZFP, G3BP2, ELOCP19, ANAPC10, RPL18AP7, NUP54, C1orf52, RP11-390G14.1, SDAD1, ABCA11P, TRIM60P14, COQ2, WDR75, LRRC42, GGPS1, AC016577.1, MAP10, CENPS-CORT, ZBBX, TIMCC,
UBA3, LRRFIP1P1, PARS2, BTF3L4, RNASEH1, RP11-244H3.4, E2F6, NUCLEOLIN, LRRIQ3, RP11-562I5.1, DBR1, ENOPH1, SPCS2P4, RP11-343H5.4, FBXO45, NIFK, PDCL3, MRPS18AP1, EFCAB7, PIGC, TSN, DDX20, ZNF691, IWS1, CETN4P,
SSB, PLRG1, SERBP1P5, AC066615.1, AC018892.3, UBE2K, CHMP2B, PSMD14, VRK2, RP11-177C12.1, GAR1, ZNF669, KLHL2P1, RWDD3, ZMYM1, TRMT13, MND1, KBTBD8, HNRNPA3P12, RPS24P8, RCHY1, ACTL6A, AC019097.7, NPM1P39, FTH1P20,
LYG2, RPL14P3, AC009302.2, KCTD8, FXR1, CDC73, TRIT1, DUTP1, NAP1L4P1, RP11-453E17.4, NFXL1, NCBP2, TAF9, RP11-420C9.1, PLAAT1, RP1-206D15.5, TRMT10C, RP11-690I21.1, GDI2P2, MIX23, RP11-767N6.2, TAF1A, AC108868.3, TIPRL, DCK,
EXOSC9, TBCAP3, RP11-142L1.3, RP11-537E18.1, RP4-700A9.1, NAF1, RP11-568K15.2, POLR2B, FASTKD2, PPID, IL12A, RP11-580P21.1, RP11-731J8.1, CBX5P1, RP11-334A14.2, RP11-392O18.2, ANXA2P1, MORF4L1P1, MRPL19, MYNN, DPRXP1, OLA1, C2orf69, HSPA8P18, EIF5B,
MTND5P16, RP11-382D8.3, NDUFB4P1, FTH1P3, ATP6V1E2, RP11-157F20.1, PP2D1, ZC3H15, MTND2P23, NRAS, CALM2, RBM44, PMS1, LAMTOR5P1, AC068134.10, HNRNPDLP2, AC008074.5, MTCO1P46, CIR1P2, RP11-551G24.2, GNPDA2, HSPA8P19, AGGF1P3, RP11-341N2.5, RP11-134N8.2,
RP11-529H22.1, CTA-253N17.1, MTND5P25, RUMY4, RP11-365D23.4, RP11-203F10.6, CALR4P, HNRNPA1P39, RP11-311B14.1, COX6CP13, MTATP8P1, GPATCH11, EEF1B2P7, RP11-568G11.4, ATG4C, DCAF17, MIX23P3, HAT1, AL365181.1, ZCWPW2, HMGN1P8, RP4-635A23.4, RP11-55C6.1, BTBD8, SETP12,
TXNP6, TXNDC12, MTND4P23, GTF2A1L, AC125232.1, RP11-50D9.4, TSLIG3A, LRRC66, PABPC1P7, AC006427.2, NDUFAF7, LSM6, UNC50, AURKAP1, GMCL1P2, RP11-378J18.6, HSPE1P13, PDC, DNAI3, TMPRSS11CP, AC074367.1, RP11-206F17.2, RPIA, NPM1P41, HSPE1P25,
YBX1P3, ALG6, COPS8P2, DESI2, AC140076.1, RP11-588L15.1, RPS26P15, MSTO2P, RP11-537I16.2, GUF1, CHCHD4, FGF12, HNRNPA1P59, RP11-553P9.1, AC019070.1, SMARCAD1, NRDC, GAPDHP49, MTND2P14, SLC66A1LP, VPS26BP1, HNRNPA1P66, RP11-386I14.3, PSMD1, RP11-359I18.1,
RABL3, PPAT, RPL21P32, KLHL23, RP11-562I5.2, MRPS14, NDUFAF2, RUMY2, HNRNPA1P42, FCF1P8, RP11-20O24.4, TLCD4-RWDD3, EIF2S2P5, HNRNPR, RPL23AP30, AC007919.19, GAPDHP27, RP11-739N20.3, RLIMP2, TPM3P7, MSTN, RP1-39G22.4, HTR5BP, RP11-272L13.4, CCDC110
